hsa-miR-3177-5p
Homo sapiens, DIANA-TarBase v9

Targets supported by HITS-CLIP (43):
- PEA15 (proliferation and apoptosis adaptor protein 15)
- ARHGAP21 (Rho GTPase activating protein 21)
- NKRF (NFKB repressing factor)
- FNIP1 (folliculin interacting protein 1)
- UNC5A (unc-5 netrin receptor A)
- USP34 (ubiquitin specific peptidase 34)
- CHD1 (chromodomain helicase DNA binding protein 1)
- DYNLL2 (dynein light chain LC8-type 2)
- PCGF2 (polycomb group ring finger 2)
- ZBTB11 (zinc finger and BTB domain containing 11)
- TANC2 (tetratricopeptide repeat, ankyrin repeat and coiled-coil containing 2)
- FMR1 (fragile X messenger ribonucleoprotein 1)
- BACH2 (BACH transcriptional regulator 2)
- TP53BP1 (tumor protein p53 binding protein 1)
- TP53INP1 (tumor protein p53 inducible nuclear protein 1)
- TBC1D1 (TBC1 domain family member 1)
- ZNRF3 (zinc and ring finger 3)
- GNAI1 (G protein subunit alpha i1)
- TMEM248 (transmembrane protein 248)
- ZNF471 (zinc finger protein 471)
- CAMK1D (calcium/calmodulin dependent protein kinase ID)
- SF1 (splicing factor 1)
- MAFG (MAF bZIP transcription factor G)
- TBR1 (T-box brain transcription factor 1)
- ERLEC1 (endoplasmic reticulum lectin 1)
- PLXNA1 (plexin A1)
- TBL1XR1 (TBL1X/Y related 1)
- NEDD4L (NEDD4 like E3 ubiquitin protein ligase)
- EML1 (EMAP like 1)
- PAQR3 (progestin and adipoQ receptor family member 3)
- NKAIN2 (sodium/potassium transporting ATPase interacting 2)
- CIRBP (cold inducible RNA binding protein)
- AGPAT5 (1-acylglycerol-3-phosphate O-acyltransferase 5)
- PAPOLG (poly(A) polymerase gamma)
- MEMO1 (mediator of cell motility 1)
- RBM25 (RNA binding motif protein 25)
- PPARD (peroxisome proliferator activated receptor delta)
- APLP2 (amyloid beta precursor like protein 2)
- TAF4 (TATA-box binding protein associated factor 4)
- ATG7 (autophagy related 7)
- SETD5 (SET domain containing 5)
- HEATR5B (HEAT repeat containing 5B)
- SHOC2 (SHOC2 leucine rich repeat scaffold protein)
